# CST-17

Organism: Homo sapiens
Source: DGIdb

Targets (5):
- SSTR5 (somatostatin receptor 5): agonist; GuideToPharmacology
- SSTR4 (somatostatin receptor 4): agonist; GuideToPharmacology
- SSTR1 (somatostatin receptor 1): agonist; GuideToPharmacology
- SSTR2 (somatostatin receptor 2): agonist; GuideToPharmacology
- SSTR3 (somatostatin receptor 3): agonist; GuideToPharmacology
